Organism: Canis lupus familiaris
Source: Gene Ontology annotations
Aspect: cellular component
Evidence codes: IEA electronic annotation

Genes annotated directly: part of, IEA (4):
A0A8I3MN19, A0A8I3NES4, IMMP1L, IMMP2L

GO term: mitochondrial inner membrane peptidase complex
Protease complex of the mitochondrial inner membrane, consisting of at least two subunits, involved in processing of both nuclear- and mitochondrially-encoded proteins targeted to the intermembrane space.
Identifier: GO:0042720
Synonyms: mitochondrion inner membrane peptidase complex
Parent terms: is a inner mitochondrial membrane protein complex; is a serine-type endopeptidase complex
